# Cardiomyopathy, Heart

Organism: Mus musculus
Source: singleCellBase
Tissue: Heart

Markers, PMID 32431172 (1):
- Tnnt2 (troponin T2, cardiac)

Papers: Single-Cell RNA Sequencing to Dissect the Immunological Network of Autoimmune Myocarditis
